# ornithine decarboxylase inhibitor activity

Organism: Sus scrofa
Source: Gene Ontology annotations
Aspect: molecular function
Evidence codes: IBA biological aspect of ancestor; IEA electronic annotation

Binds to and stops, prevents or reduces the activity of ornithine decarboxylase.

Genes annotated directly (3):
- OAZ1 (ornithine decarboxylase antizyme 1): enables, IEA; IBA
- OAZ3 (ornithine decarboxylase antizyme 3): enables, IEA; IBA
- OAZ2 (ornithine decarboxylase antizyme 2): enables, IEA; IBA

Identifier: GO:0008073
Parent terms: is a enzyme inhibitor activity; is a ornithine decarboxylase regulator activity
